Organism: Homo sapiens
Source: miEAA, GO Annotations indirect mature

microRNAs (57):
- hsa-miR-1193
- hsa-miR-122-5p
- hsa-miR-1247-3p
- hsa-miR-1290
- hsa-miR-1304-3p
- hsa-miR-149-5p
- hsa-miR-15a-3p
- hsa-miR-16-5p
- hsa-miR-18a-3p
- hsa-miR-1913
- hsa-miR-193b-3p
- hsa-miR-1972
- hsa-miR-1976
- hsa-miR-2392
- hsa-miR-23a-5p
- hsa-miR-23b-5p
- hsa-miR-24-3p
- hsa-miR-2682-3p
- hsa-miR-3116
- hsa-miR-3135b
- hsa-miR-3159
- hsa-miR-324-3p
- hsa-miR-3652
- hsa-miR-378a-5p
- hsa-miR-3940-5p
- hsa-miR-4279
- hsa-miR-4284
- hsa-miR-4430
- hsa-miR-4485-5p
- hsa-miR-4507
- hsa-miR-4650-5p
- hsa-miR-4722-3p
- hsa-miR-4740-3p
- hsa-miR-4746-3p
- hsa-miR-4772-3p
- hsa-miR-504-3p
- hsa-miR-635
- hsa-miR-651-5p
- hsa-miR-660-3p
- hsa-miR-661
- hsa-miR-6727-3p
- hsa-miR-6747-3p
- hsa-miR-6774-5p
- hsa-miR-6778-3p
- hsa-miR-6781-3p
- hsa-miR-6790-3p
- hsa-miR-6807-5p
- hsa-miR-6821-3p
- hsa-miR-6822-3p
- hsa-miR-6839-3p
- hsa-miR-6843-3p
- hsa-miR-6848-3p
- hsa-miR-6872-3p
- hsa-miR-6890-3p
- hsa-miR-744-5p
- hsa-miR-760
- hsa-miR-8057

microRNA set: regulation of heme oxygenase activity (GO:0061960)
